Organism: Homo sapiens
Source: Harmonizome dataset Pathway Commons Protein-Protein Interactions
Set type: interacting protein
Association: protein-protein associations from low-throughput or high-throughput protein-protein interaction data
Measurement: association by data aggregation

Genes (204):
ACACA, TRIM28, PPP2R1B, RPS3A, RPL4, KRT78, MTHFD1, HSPA9, SKA3, RPL30, ANXA5, TUBA1B, PCCB, RPS6, HSPA1B, H1-4, DSP, GOT2, LSM12, CCT7, UBA52, RPL6, JUN, S100A8, DDX21,
RPLP0, HSPA8, TNFRSF21, EEF1A2, SUGP2, NUFIP2, IRS4, HNRNPA2B1, PTK2B, KPNB1, R3HCC1, UBE2N, SKA2, SNRPB2, ILF3, KRT14, KRT6A, YWHAE, SUMO2, CCT8, TGM1, VIM, RPL11, HECW2, RPLP2,
DCD, MKI67, MOV10, S100A7, C1QBP, BAG2, GRPEL1, DAZAP1, TUBB4B, CDC42, ACACB, ZC3HAV1, PPP2CB, MDM2, RPL24, CAD, ALB, SERTAD4, PABPC1, SNRPF, RAN, MATR3, CAPZA1, NPM1, PCMT1,
SNRPC, ADRB2, SGO2, CALM1, CCT4, MCM5, P4HB, PPT2, HCFC1, KRT16, RPL7A, MRPS27, PCCA, CAVIN3, RPS11, KRT6B, CCT2, IQGAP1, HSP90AA1, IFIT2, DDX3X, PPP2CA, GOT1, KRT5, YBX1,
RPL23, CDH2, RPL21, HCFC2, UBC, JUP, HNRNPC, KRT31, MYL6, IFIT1, HNRNPU, NUCLEOLIN, HNRNPK, RPS4X, CAPZB, NME2, SNRPB, KRT10, EEF1B2, RECQL4, PRDX1, PSD4, OGT, SNRPD1, TMPO,
HSPD1, KRT32, DSG1, RPL19, PRSS1, EEF1A1, RBM7, KRT9, RPS23, KRT85, S100A9, MAP7, HSP90AB1, SNRPA1, HMGCS1, DDX6, ANXA2, KRT81, CCT6A, RPS27, KRT1, ZCCHC8, KRT2, TCP1, SNRNP70,
DDX25, SNRPD2, RBM25, HSPA5, ECH1, HNRNPH1, OSBP2, CCT3, MCCC1, RPS14, ELAVL1, DDX17, HNRNPL, PPP2R2B, MRPL12, MDH2, SERBP1, PRPF40A, MCCC2, RBMXL1, SKA1, CDCA4, IFIT1B, ACTB, ATXN2L,
RPS27L, SMC4, TOE1, ACTG1, KRT33B, SUMO1, PABPC4, SIK2, RPL14, TUBB, PPP2R1A, RPLP1, RPL17, SNRPA, MTREX, CCT5, HNRNPF, SNRPE, NACA, ILF2, PRDX3, SNRPD3, PRDX4, RPS8, TUFM,
RPL12, IFIT3, PPP4C, HLCS

Set: PC
pyruvate carboxylase. This gene encodes pyruvate carboxylase, which requires biotin and ATP to catalyse the carboxylation of pyruvate to oxaloacetate. The active enzyme is a homotetramer arranged in a tetrahedron which is located exclusively in the mitochondrial matrix. Pyruvate carboxylase is involved in gluconeogenesis, lipogenesis, insulin secretion and synthesis of the neurotransmitter glutamate. Mutations in this gene have been associated with pyruvate carboxylase deficiency. Alternatively spliced transcript variants with different 5' UTRs, but encoding the same protein, have been found for this gene. [provided by RefSeq, Jul 2008] (NCBI Entrez Gene Database, 5091)
Link: http://www.ncbi.nlm.nih.gov/gene/5091
